# lactate:proton symporter activity

Organism: Xenopus tropicalis
Source: Gene Ontology annotations
Aspect: molecular function
Evidence codes: IBA biological aspect of ancestor

Enables the transfer of a solute or solutes from one side of a membrane to the other according to the reaction: lactate (out) + H+ (out) = lactate (in) + H+ (in).

Genes annotated directly (1):
- slc16a1 (solute carrier family 16 member 1): enables, IBA

Identifier: GO:0015650
Synonyms: lactate:hydrogen porter activity; lactate:hydrogen symporter activity; lactate:proton porter activity
Parent terms: is a lactate transmembrane transporter activity; is a solute:proton symporter activity; is a secondary active monocarboxylate transmembrane transporter activity
